# establishment of planar polarity

Organism: Bos taurus
Source: Gene Ontology annotations
Aspect: biological process
Evidence codes: IBA biological aspect of ancestor; IEA electronic annotation

Coordinated organization of groups of cells in the plane of an epithelium, such that they all orient to similar coordinates.

Genes annotated directly (4):
- CELSR1 (cadherin EGF LAG seven-pass G-type receptor 1): involved in, IEA
- FAT4 (FAT atypical cadherin 4): involved in, IEA
- INTU (inturned planar cell polarity protein): involved in, IEA
- VANGL2 (VANGL planar cell polarity protein 2): involved in, IBA; IEA

Further genes annotated to more specific terms (2):
- PAFAH1B1 (platelet activating factor acetylhydrolase 1b regulatory subunit 1)
- WDR1 (WD repeat domain 1)

Identifier: GO:0001736
Parent terms: is a establishment of tissue polarity; part of morphogenesis of a polarized epithelium
Child terms with annotated genes: establishment of planar polarity of follicular epithelium (1); establishment of planar polarity of embryonic epithelium (1); microtubule cytoskeleton organization involved in establishment of planar polarity (1)
